chemical compound accumulation: increased (myo-inositol bisphosphate)
Saccharomyces cerevisiae S288C, Saccharomyces Genome Database phenotype annotations

Parent terms: is a chemical compound accumulation: increased

Genes whose perturbation gives this phenotype (1):
- ARG82 (inositol polyphosphate multikinase): null, classical genetics PMID:10720331; null, classical genetics PMID:10683435
